Relations of Homo sapiens ACTG1P14 in curated interaction databases, through Pathway Commons

ACTG1P14 interacts with TRIM25 (BioGRID) [PMID 29117863].